Organism: Candida tropicalis MYA-3404
Source: Gene Ontology annotations
Aspect: biological process
Evidence codes: IEA electronic annotation

Genes annotated directly: acts upstream of or within, IEA (19):
CTRG_00195, CTRG_00733, CTRG_01011, CTRG_01391, CTRG_02079, CTRG_02562, CTRG_03421, CTRG_03709, CTRG_05758, DUS4, MSF1, MTO1, NOP1, POP4, RPP1, SEN1, SMM1, TRM1, TRM2

Further genes annotated to more specific terms (15):
CTRG_00781, LIG1, THG1, CTRG_04125, CTRG_01094, CTRG_01554, TPT1, CTRG_00060, CTRG_01147, SEN2, TRM12, NCS2, CTRG_01540, CTRG_05956, CTRG_00433

GO term: tRNA processing
The process in which a pre-tRNA molecule is converted to a mature tRNA, ready for addition of an aminoacyl group.
Identifier: GO:0008033
Synonyms: tRNA maturation
Parent terms: is a RNA processing; is a tRNA metabolic process
Child terms with annotated genes: tRNA splicing, via endonucleolytic cleavage and ligation (5); tRNA modification (9); tRNA 3'-end processing (1); tRNA 5'-end processing (1)
